Organism: Homo sapiens
Source: Enrichr library Rummagene transcription factors
Set type: gene sets mined from supplementary tables of open-access papers
Resource: https://rummagene.com/

Genes (10):
GRM5, KCNIP4, NRXN3, PPFIA2, PRDM8, RAG1, SCG2, SHROOM3, TIMM22, XKR9

Set: PMC9550218-mmc2.xlsx-AAV RAG1-Unnamed 2 RAG1
Study: PMC9550218
